Organism: Gallus gallus
Source: Gene Ontology annotations
Aspect: biological process
Evidence codes: IBA biological aspect of ancestor; IEA electronic annotation

Genes annotated directly (5):
- MSN (moesin): involved in, IBA; IEA
- RDX (radixin): involved in, IBA; IEA
- EZR (ezrin): involved in, IBA; IEA
- NF2 (neurofibromin 2): involved in, IBA
- NF2L (neurofibromin 2-like): involved in, IBA

Further genes annotated to more specific terms (128):
NUP62CL CBLN1 KAT2A TPR MCIDAS CEP135 CCSAP YAP1 ODF2 FEZ2 NUMA1 CEP97 GDI1 TRAPPC12 TRIM32 PAN2 SNX7 DCDC2 CAV3 TESK1 RABL3 VPS4B CENPJ LRRK2 KATNIP
EVI5L PIKFYVE CROCC EML3 MNS1 SPICE1 IFT20 SMCR8 GRID2 STAM PLK1 WDR44 KCTD10 A0A3Q2UD49 PRKAA2 SASS6 TBC1D14 LUZP1 ALMS1 CEP295 RAB7L1 RAB11FIP3 PIP4K2A STIL STX18
MAPK15 TBC1D7 ATG3 IFT88 USP10 ELAPOR1 PINK1 IL1RAP KCTD17 C9orf72 RBX1 LIMA1 CEP76 CDK10 PTK2B RBM14 RCC1 CCP110 SNX18 SEC22B NAT9 DRG1 RAB10 CCDC88A CHMP1B
SAXO6 CHMP3 IFT140 LRSAM1 CEP128 PRICKLE1 CASKIN1 SDC1 PIP4K2C POC1B KAT2B A0A8V1AJI2 WRAP73 CEP120 RPGR CNOT1 SEPTIN9 CHMP7 USP33 KIF24 MTOR A0A8V0YN14 FEZ1 ATM CUL3
SEPTIN7 SDC4 SENP6 PAN3 TRIM37 TAPT1 CDK5RAP2 MPHOSPH9 ZMYND10 G3BP1 CHMP4C HNRNPU RAB3GAP2 TBC1D30 IGF2BP1 PTPRS CHMP2B CHMP5 ARHGEF9 SDCBP PLK2 SNX4 CHMP2A SCFD1 SPTBN2
DYNC1H1 RAB11A TCTEX1D2

GO term: regulation of organelle assembly
Any process that modulates the frequency, rate or extent of organelle assembly.
Identifier: GO:1902115
Parent terms: is a regulation of organelle organization; is a regulation of cellular component biogenesis
Regulates: regulates organelle assembly
Child terms with annotated genes: regulation of cytoplasmic mRNA processing body assembly (3); regulation of centriole replication (17); regulation of cytoplasmic stress granule assembly (5); regulation of spindle assembly (22); regulation of kinetochore assembly (2); regulation of postsynaptic specialization assembly (9); regulation of cilium assembly (46); negative regulation of organelle assembly (35); positive regulation of organelle assembly (48); regulation of extracellular exosome assembly (4); regulation of autophagosome assembly (23)
